# adenosine deaminase deficiency

Organism: Xenopus laevis
Source: Alliance of Genome Resources disease annotations
Evidence codes: IEA electronic annotation

A severe combined immunodeficiency that is caused by a defective enzyme, adenosine deaminase (ADA), necessary for the breakdown of purines. Lack of ADA causes accumulation of dATP.

Associated genes (3):
- ada.2.S (adenosine deaminase, gene 2 S homeolog): implicated via orthology, IEA based on ADA (Hsa)
- ada.L (adenosine deaminase L homeolog): implicated via orthology, IEA based on ADA (Hsa)
- ada.S (adenosine deaminase S homeolog): implicated via orthology, IEA based on ADA (Hsa)

Identifier: DOID:5810
Synonyms: ADA; ADA deficiency; ADA-SCID; adenosine deaminase deficient severe combined immunodeficiency; adenosine deaminase-deficient severe combined immunodeficiency disease; agammaglobulinemia, Swiss type
Parent terms: is a agammaglobulinemia; is a severe combined immunodeficiency; is a purine-pyrimidine metabolic disorder
